Gene list: hiv infections; [x]human immunodeficiency virus disease
Species: Homo sapiens
Database: Harmonizome dataset GAD Gene-Disease Associations
Description: disease cluster belonging to disease group infection (Genetic Association Database)
Set type: disease
Association: gene-disease associations curated from genetic association studies
Measurement: genetic association by data aggregation from genome-wide association and other genetic association studies

Genes (72):
- GNB3 (G protein subunit beta 3)
- MBL2 (mannose binding lectin 2)
- HLA-W (major histocompatibility complex, class I, W (pseudogene))
- CD209 (CD209 molecule)
- KIR2DS1 (killer cell immunoglobulin like receptor, two Ig domains and short cytoplasmic tail 1)
- NCOR2 (nuclear receptor corepressor 2)
- APOE (apolipoprotein E)
- KIR2DL1 (killer cell immunoglobulin like receptor, two Ig domains and long cytoplasmic tail 1)
- UQCRHP1 (ubiquinol-cytochrome c reductase hinge protein pseudogene 1)
- KIR3DL3 (killer cell immunoglobulin like receptor, three Ig domains and long cytoplasmic tail 3)
- KIR2DS5 (killer cell immunoglobulin like receptor, two Ig domains and short cytoplasmic tail 5)
- OSMR (oncostatin M receptor)
- HLA-G (major histocompatibility complex, class I, G)
- IL10 (interleukin 10)
- FKBP5 (FKBP prolyl isomerase 5)
- KIR3DL2 (killer cell immunoglobulin like receptor, three Ig domains and long cytoplasmic tail 2)
- KIR2DS3 (killer cell immunoglobulin like receptor, two Ig domains and short cytoplasmic tail 3)
- ABCB1 (ATP binding cassette subfamily B member 1)
- IL10RB (interleukin 10 receptor subunit beta)
- C2 (complement C2)
- WHR1 (winged helix repair factor 1)
- C2orf76 (chromosome 2 open reading frame 76)
- UGT2B7 (UDP glucuronosyltransferase family 2 member B7)
- CCL3L1 (C-C motif chemokine ligand 3 like 1)
- CYP3A4 (cytochrome P450 family 3 subfamily A member 4)
- OR12D3 (olfactory receptor family 12 subfamily D member 3)
- TLR9 (toll like receptor 9)
- CXCL12 (C-X-C motif chemokine ligand 12)
- HLA-DRB1 (major histocompatibility complex, class II, DR beta 1)
- CYP4V2 (cytochrome P450 family 4 subfamily V member 2)
- SLCO1B1 (solute carrier organic anion transporter family member 1B1)
- KIR2DL5A (killer cell immunoglobulin like receptor, two Ig domains and long cytoplasmic tail 5A)
- HLA-B (major histocompatibility complex, class I, B)
- OR5V1 (olfactory receptor family 5 subfamily V member 1)
- KIR2DL2 (killer cell immunoglobulin like receptor, two Ig domains and long cytoplasmic tail 2)
- NLRP3 (NLR family pyrin domain containing 3)
- KIR2DL4 (killer cell immunoglobulin like receptor, two Ig domains and long cytoplasmic tail 4)
- TNF (tumor necrosis factor)
- KIR2DL3 (killer cell immunoglobulin like receptor, two Ig domains and long cytoplasmic tail 3)
- CYP3A5 (cytochrome P450 family 3 subfamily A member 5)
- KIR2DS4 (killer cell immunoglobulin like receptor, two Ig domains and short cytoplasmic tail 4 (gene/pseudogene))
- PRRC2A (proline rich coiled-coil 2A)
- KIR2DL5B (killer cell immunoglobulin like receptor, two Ig domains and long cytoplasmic tail 5B)
- KIR3DP1 (killer cell immunoglobulin like receptor, three Ig domains pseudogene 1)
- KIR3DS1 (killer cell immunoglobulin like receptor, three Ig domains and short cytoplasmic tail 1)
- C3orf18 (chromosome 3 open reading frame 18)
- HLA-A (major histocompatibility complex, class I, A)
- ZDHHC20P2 (ZDHHC20 pseudogene 2)
- IL7R (interleukin 7 receptor)
- HLA-DQB1 (major histocompatibility complex, class II, DQ beta 1)
- KIR2DP1 (killer cell immunoglobulin like receptor, two Ig domains pseudogene 1)
- KIR2DS2 (killer cell immunoglobulin like receptor, two Ig domains and short cytoplasmic tail 2)
- TUBGCP6 (tubulin gamma complex component 6)
- CX3CR1 (C-X3-C motif chemokine receptor 1)
- CYP2A6 (cytochrome P450 family 2 subfamily A member 6)
- MICA (MHC class I polypeptide-related sequence A)
- TCP11L1 (t-complex 11 like 1)
- IL19 (interleukin 19)
- CFB (complement factor B)
- CYP2B6 (cytochrome P450 family 2 subfamily B member 6)
- IL24 (interleukin 24)
- KIR3DL1 (killer cell immunoglobulin like receptor, three Ig domains and long cytoplasmic tail 1)
- IL10RA (interleukin 10 receptor subunit alpha)
- CCR5 (C-C motif chemokine receptor 5)
- CCL2 (C-C motif chemokine ligand 2)
- CD4 (CD4 molecule)
- VDR (vitamin D receptor)
- IL4 (interleukin 4)
- IL20 (interleukin 20)
- HLA-C (major histocompatibility complex, class I, C)
- IDH1 (isocitrate dehydrogenase (NADP(+)) 1)
- POLR1H (RNA polymerase I subunit H)
